# PMC5987482-12864 2018 4810 MOESM5 ESM.xlsx-Comb Iso3 up-Unnamed 1

Organism: Homo sapiens
Source: Enrichr library Rummagene signatures
Set type: gene sets mined from supplementary tables of open-access papers
Resource: https://rummagene.com/

Labelled up (219):
GALNT14, ATP6V1C2, SLC8A1, NUDC, UBE2I, AEN, HCN3, MRPL3, ROBO2, SV2B, ESRRG, LIN7A, SLC7A5, DDX41, DDX54, HSPA9, PLD6, HNRNPM, HTRA4, HSPA1A, FARSA, VMA21, PTRH2, NAP1L3, YDJC,
HMGA1, SOSTDC1, NDRG1, YRDC, TNFRSF25, SERHL, CACNB4, CDC23, LIPT1, BCAT1, MCIDAS, DTNB, HSPA1B, RSAD1, ENPEP, APRT, CFAP69, EARS2, ARHGAP8, SH3RF2, KCNH2, SLC13A4, DOK6, SERP1, HDAC5,
HOXA3, RBFA, CACYBP, KHDRBS3, PLTP, RRS1, PHRF1, CAPNS2, NOPCHAP1, XRRA1, CYRIB, PPFIA2, SCN11A, UBE2D2, CLEC2D, RPS14, NME1, SLC6A15, GPR176, FABP5, ARRB1, TMEM160, EEF1D, SPDYE4, PPL,
FOXN4, NELL2, GRPEL2, ZBED4, SLC7A6OS, KCNQ5, NXPE3, HSPE1, SERHL2, HDAC4, KREMEN2, TNFRSF10C, HDAC3, HSPA1L, KCNB2, NOL4, MRPL22, KCNK2, GALNT13, MAPKAPK3, SLC25A28, ZPR1, LYRM7, WDR41, KCNQ2,
CCT4, LRP2BP, NOP16, SRM, CYB5A, FASTKD1, RGMB, ZNF865, PSTK, PCDH10, TSEN15, IMPDH1, CDC42SE2, NGDN, RPL17, JTB, CGREF1, CDC123, ENO4, PSMB10, SLC24A4, RIOK2, NDUFAF2, TRAP1, TRIM41,
PROK2, ATG3, RPS7, PDE3A, FABP5P3, LYAR, DCAF5, SDHAF3, GPR87, RANBP1, RIOX2, NPM1, METTL13, TFB2M, TMEM59L, NSUN2, RPS10, B3GAT1, QDPR, SENP3, CYFIP2, ATG4D, DNAJC2, STEAP1B, PPRC1,
CAMKK2, TNFRSF10B, IMP4, TNFRSF10A, PLXNC1, SLIRP, ETV3, FAM120C, CHODL, FAM110B, CDCA4, CAPN12, VARS1, PPM1G, PPIF, MEX3A, IPO4, ADRA2C, NDUFB9, RPS27L, GTF3A, ZNF365, FAM162A, TUFM, FHOD1,
IRGM, PRMT5, PREX2, SLC1A3, HHIP, ZNF488, NAP1L2, PLPPR1, SLC7A3, ZNF236, TINAGL1, GABRA5, RPL34, PDCD5, NFS1, HSPA4, NHP2, SLC27A5, TIMM21, XTBD1, SOX12, GLRX5, PELI2, CUL4A, FOSL1,
NDUFAF4, LRRC4, PRX, SNCG, TNFRSF10D, STEAP1, TBC1D9B, TIPIN, KCTD8, DNAH6, CYC1, DNAAF3, CACNA1H, CR2, MDGA2, AIPL1, MINK1, SYT1, RBM12

Study: PMC5987482
